Disease: Mowat-Wilson syndrome due to a ZEB2 point mutation
Species: Homo sapiens
Database: GenCC gene-disease validity submissions
Identifier: MONDO:0016856

Genes (1):
- ZEB2 (zinc finger E-box binding homeobox 2): supportive (autosomal dominant, Orphanet) PMID:20301585
